# regulation of nuclear division (GO:0051783)

Organism: Caenorhabditis elegans
Source: WormEnrichr library GO Biological Process AutoRIF
Set type: genes linked to the term through PubMed papers that mention both

Genes (173):
air-2, alg-1, apr-1, atg-13, atg-16.2, atx-2, bec-1, brc-1, bub-1, cacn-1, cdc-25.2, cdc-25.3, cdh-3, cdk-1, ced-13, cgh-1, chn-1, cids-2, cosa-1, csr-1, cul-2, cul-3, cyb-1, cyb-3, daf-12,
dkf-1, dlk-1, dpy-27, dpy-28, dsb-1, dsb-2, dsh-2, dyn-1, egl-1, egl-13, egl-27, egl-43, egl-44, egl-46, elt-2, emr-1, epg-7, F46C5.9, fbf-1, fbf-2, fos-1, gei-17, gen-1, gld-1, gld-2,
gld-4, goa-1, gpr-1, hal-2, ham-1, ham-3, hecd-1, him-17, him-4, him-6, him-8, hip-1, hlh-30, hpl-1, hpl-2, htp-3, ify-1, ins-18, kin-18, kin-19, klp-19, ksr-2, lab-1, lem-2, let-363,
let-526, let-60, lgg-1, lig-4, lin-23, lin-35, lin-40, lin-41, lin-5, lit-1, lrr-1, mbk-2, mdh-1, meg-1, mei-1, mei-2, mel-26, mel-28, mif-2, mig-10, mig-5, mpk-1, mus-81, mys-1, nhr-13,
nhr-25, nhr-49, nhr-66, nhr-67, nhr-80, nhr-86, nrde-2, nud-2, oma-1, oma-2, osm-11, pal-1, par-1, pdr-1, pgl-1, pig-1, plk-1, plk-2, prmt-1, puf-8, rab-5, rad-51, rba-1, rfl-1, rpn-10,
rsa-2, rsd-2, rsd-6, rsef-1, sacy-1, sao-1, ser-5, set-1, set-16, set-2, skn-1, slx-1, smc-4, smc-5, smo-1, spat-1, spn-4, spo-11, spr-1, spr-5, spt-16, ssup-72, sun-1, swsn-2.2, swsn-7,
sydn-1, sygl-1, sys-1, tcc-1, twk-1, ubc-18, ubc-9, ubxn-2, ubxn-3, ufd-1, ulp-1, ulp-4, unc-116, unc-44, unc-53, unc-73, wapl-1, wee-1.3, wrm-1, xnd-1, xpf-1, zmp-1, zyg-12
